Relations of Homo sapiens SPTBN1 in curated interaction databases, through Pathway Commons (part 1 of 2)

SPTBN1 interacts with AAGAB (IntAct) [PMID 28877994]; AAK1 (IntAct) [PMID 28877994]; AASDHPPT (IntAct) [PMID 28877994]; ABLIM1 (IntAct) [PMID 28877994]; ACAA1 (IntAct) [PMID 28877994]; ACAT1 (IntAct) [PMID 28877994]; ACE2 (BioGRID) [PMID 36057605]; ACLY (IntAct) [PMID 28877994]; ACO2 (BioGRID) [PMID 27684187]; ACTB (IntAct/BioGRID) [PMID 26496610, 35271311]; ACTC1 (IntAct/BioGRID) [PMID 28877994, 30890647]; ACTG1 (IntAct/BioGRID) [PMID 28877994, 35271311]; ACTL8 (IntAct) [PMID 28877994]; ACTN1 (IntAct) [PMID 28877994]; ACTN4 (IntAct) [PMID 28877994]; ACTR1A (IntAct/HPRD) [PMID 8991093, 28877994]; ACTR2 (IntAct) [PMID 28877994]; ACTR3 (IntAct) [PMID 28877994]; ADA (IntAct) [PMID 28877994]; ADAR (BioGRID) [PMID 32433965]; ADARB2 (HPRD) [PMID 17000644]; ADD1 (IntAct/BioGRID) [PMID 26496610, 28877994]; ADD3 (IntAct) [PMID 28877994]; ADRM1 (IntAct) [PMID 28877994]; AGO2 (IntAct) [PMID 28877994].
SPTBN1 interacts with AGO3 (IntAct/BioGRID) [PMID 19167051]; AGR2 (BioGRID) [PMID 30575818]; AHCY (IntAct) [PMID 28877994]; AHNAK (IntAct) [PMID 28877994]; AHSA1 (IntAct) [PMID 28877994]; AIMP1 (IntAct/BioGRID) [PMID 28877994, 35831314]; AIMP2 (IntAct) [PMID 28877994]; ALDH18A1 (HPRD) [PMID 17000644]; ALDOA (IntAct) [PMID 28877994]; ALPG (IntAct) [PMID 28877994]; ALPI (IntAct) [PMID 28877994]; ANK1 (BioGRID) [PMID 12543979]; ANK2 (HPRD) [PMID 15262991]; ANK3 (BioGRID) [PMID 34079125]; ANLN (IntAct/BioGRID) [PMID 26496610, 31586073]; ANXA2 (IntAct) [PMID 28877994]; ANXA7 (IntAct) [PMID 28877994]; AP1B1 (IntAct) [PMID 28877994]; AP1G1 (IntAct) [PMID 28877994]; AP1M1 (IntAct) [PMID 28877994]; AP1M2 (IntAct) [PMID 28877994]; AP2A1 (IntAct) [PMID 28877994]; AP2A2 (IntAct) [PMID 28877994]; AP2B1 (IntAct) [PMID 28877994]; AP2M1 (IntAct/BioGRID) [PMID 19380743, 28877994].
SPTBN1 interacts with APC (IntAct/BioGRID) [PMID 20936779]; APEX1 (BioGRID) [PMID 28986522]; APOBEC3F (IntAct) [PMID 28877994]; APOE (IntAct) [PMID 28877994]; ARF6 (BioGRID) [PMID 34079125]; ARFGAP1 (IntAct) [PMID 28877994]; ARID5B (HPRD) [PMID 17000644]; ARNT (BioGRID) [PMID 27684187]; ARPC1A (IntAct) [PMID 28877994]; ARPC1B (IntAct) [PMID 28877994]; ARPC2 (IntAct) [PMID 28877994]; ARRB2 (IntAct/BioGRID) [PMID 17620599]; ASH2L (IntAct) [PMID 28877994]; ATF7IP (BIND/IntAct/HPRD) [PMID 15231748]; ATP1A1 (IntAct) [PMID 28877994]; ATP1B3 (IntAct) [PMID 28877994]; ATP6AP1 (IntAct) [PMID 28877994]; ATP6V0A1 (IntAct) [PMID 28877994]; ATP6V0D1 (IntAct) [PMID 28877994]; ATP6V1A (IntAct) [PMID 28877994]; ATP6V1C1 (IntAct) [PMID 28877994]; ATXN2L (IntAct) [PMID 28877994]; AURKA (IntAct) [PMID 28877994]; BAG5 (IntAct) [PMID 28877994]; BAP1 (BioGRID) [PMID 35446349].
SPTBN1 interacts with BASP1 (IntAct) [PMID 28877994]; BCAR1 (IntAct) [PMID 28007913]; BCKDK (HPRD) [PMID 17000644]; BCL2L1 (BioGRID) [PMID 27684187]; BIN1 (IntAct) [PMID 28877994]; BIRC3 (BioGRID) [PMID 30948266]; BMI1 (IntAct/BioGRID) [PMID 34316702]; BMP2K (IntAct) [PMID 28877994]; BOD1L1 (IntAct) [PMID 28877994]; BRCA1 (BioGRID) [PMID 26831064]; BST2 (IntAct) [PMID 28877994]; BTF3 (BioGRID) [PMID 33644029]; BUB3 (IntAct) [PMID 28877994]; BZW1 (IntAct) [PMID 28877994]; C10orf88 (IntAct) [PMID 28877994]; C11orf52 (BioGRID) [PMID 34079125]; C1QBP (IntAct) [PMID 28877994]; C1orf198 (IntAct) [PMID 28877994]; C1orf35 (IntAct) [PMID 28877994]; CADM1 (IntAct) [PMID 28877994]; CALCOCO1 (IntAct) [PMID 28877994]; CALCOCO2 (IntAct/BioGRID) [PMID 28877994, 30309841]; CALD1 (IntAct/BioGRID) [PMID 28877994, 35271311]; CALM1 (BioGRID) [PMID 35271311]; CALM2 (BioGRID) [PMID 35271311].
SPTBN1 interacts with CALM3 (BioGRID) [PMID 35271311]; CALR (IntAct) [PMID 28877994]; CAMSAP1 (IntAct) [PMID 24117850]; CAPN1 (HPRD) [PMID 9989581]; CAPRIN1 (IntAct) [PMID 28877994]; CAPZA1 (IntAct/BioGRID) [PMID 28877994, 35831314]; CAPZA2 (IntAct/BioGRID) [PMID 26496610, 28877994]; CAPZB (BioGRID) [PMID 35271311]; CASK (IntAct) [PMID 28877994]; CAV1 (BioGRID) [PMID 34079125]; CAVIN3 (BioGRID) [PMID 22939629]; CBL (BioGRID) [PMID 19380743]; CCAR2 (IntAct) [PMID 28877994]; CCNF (BioGRID) [PMID 33729478, 36114006]; CCNY (IntAct) [PMID 28877994]; CCT3 (IntAct) [PMID 28877994]; CCT5 (IntAct) [PMID 28877994]; CCT6A (IntAct) [PMID 28877994]; CCT8 (IntAct) [PMID 28877994]; CD2AP (IntAct) [PMID 28877994]; CD55 (IntAct) [PMID 28877994]; CD81 (IntAct) [PMID 26212323]; CDC42 (BioGRID) [PMID 31871319]; CDC5L (IntAct/BioGRID) [PMID 17043677, 20467437, 31413325]; CDCA3 (IntAct) [PMID 28877994].
SPTBN1 interacts with CDCA5 (BioGRID) [PMID 31010829]; CDH1 (IntAct/BioGRID) [PMID 25468996, 28877994]; CDH2 (BioGRID) [PMID 22939629]; CDK2 (IntAct/BioGRID) [PMID 21319273, 26496610]; CDK5RAP2 (IntAct) [PMID 35709258]; CDK7 (IntAct/BioGRID) [PMID 32707033]; CDK9 (BioGRID) [PMID 26209609]; CDKL2 (IntAct/BioGRID) [PMID 32707033]; CEBPA (IntAct/BioGRID) [PMID 17082780, 28877994]; CENPV (HPRD) [PMID 17000644]; CEP63 (IntAct/BioGRID) [PMID 17043677, 31413325, 35709258]; CFL1 (IntAct) [PMID 28877994]; CFTR (IntAct/BioGRID) [PMID 26618866, 36012204]; CGN (IntAct) [PMID 28877994]; CHD2 (HPRD) [PMID 17000644]; CHD3 (BioGRID) [PMID 28977666]; CHMP4B (IntAct/BioGRID) [PMID 28877994, 31586073]; CHMP4C (BioGRID) [PMID 31586073]; CHORDC1 (IntAct) [PMID 28877994]; CIAO1 (IntAct) [PMID 28877994]; CIAPIN1 (IntAct) [PMID 28877994]; CIC (BioGRID) [PMID 29844126]; CIT (BioGRID) [PMID 31586073]; CKAP4 (IntAct) [PMID 28877994]; CKB (IntAct) [PMID 28877994].
SPTBN1 interacts with CLDND1 (IntAct) [PMID 28877994]; CLINT1 (IntAct) [PMID 28877994]; CLNS1A (IntAct) [PMID 28877994]; CLTA (IntAct) [PMID 28877994]; CLTB (IntAct/BioGRID) [PMID 28877994, 35831314]; CLTC (IntAct/BioGRID) [PMID 28877994, 35831314]; CLU (IntAct) [PMID 28877994]; CMAS (IntAct) [PMID 28877994]; CMTM6 (IntAct/BioGRID) [PMID 30021884]; CMTR1 (BioGRID) [PMID 30320910]; CNN2 (IntAct) [PMID 28877994]; CNN3 (IntAct) [PMID 28877994]; CNP (IntAct) [PMID 28877994]; CNTN4 (IntAct) [PMID 28877994]; COBL (IntAct) [PMID 28877994]; COBLL1 (IntAct) [PMID 28877994]; COPB1 (BioGRID) [PMID 21866423]; COPE (BioGRID) [PMID 27684187]; COPG1 (IntAct) [PMID 28877994]; COPS3 (IntAct) [PMID 28877994]; COPS4 (IntAct) [PMID 28877994]; COPS5 (IntAct/BioGRID) [PMID 21145461]; CORO1B (IntAct) [PMID 28877994]; CORO1C (IntAct) [PMID 28877994]; CPNE1 (IntAct/HPRD) [PMID 12522145, 28877994].
SPTBN1 interacts with CPNE4 (HPRD) [PMID 12522145]; CPSF3 (IntAct) [PMID 28877994]; CRACD (IntAct) [PMID 28877994]; CRAT (IntAct/BioGRID) [PMID 30021884]; CRKL (IntAct) [PMID 28877994]; CSNK1A1 (IntAct) [PMID 28877994]; CSNK1D (IntAct) [PMID 28877994]; CSNK1G3 (IntAct) [PMID 28877994]; CSNK2A1 (IntAct/HPRD) [PMID 17088250, 28877994]; CTBP1 (IntAct) [PMID 31041561]; CTNNA1 (IntAct/BioGRID) [PMID 11069925, 28877994, 37381005]; CTNNB1 (IntAct) [PMID 28877994]; CTNND1 (IntAct) [PMID 28877994]; CTTN (IntAct/BioGRID) [PMID 28877994, 35271311]; CUL1 (IntAct/BioGRID) [PMID 21145461]; CUL3 (IntAct/BioGRID) [PMID 21145461]; CXADR (IntAct) [PMID 28877994]; CXXC1 (IntAct) [PMID 28877994]; CYFIP2 (BioGRID) [PMID 35831314]; CYLD (BioGRID) [PMID 27591049]; DAB2 (IntAct) [PMID 28877994]; DAPK1 (IntAct/BioGRID) [PMID 32707033]; DBN1 (IntAct/BioGRID) [PMID 22939629, 26496610, 28877994]; DCAF7 (IntAct) [PMID 28877994]; DCP1A (IntAct) [PMID 28877994].
SPTBN1 interacts with DCP1B (IntAct) [PMID 28877994]; DCTN1 (BioGRID) [PMID 8991093]; DCUN1D3 (IntAct) [PMID 28877994]; DDX1 (IntAct) [PMID 28877994]; DDX17 (IntAct) [PMID 28877994]; DDX19A (BioGRID) [PMID 22939629]; DDX20 (IntAct) [PMID 28877994]; DDX21 (IntAct) [PMID 28877994]; DDX39B (BioGRID) [PMID 27684187]; DDX3X (IntAct) [PMID 22810585, 28877994]; DDX41 (IntAct) [PMID 28877994]; DDX42 (IntAct) [PMID 28877994]; DDX5 (IntAct) [PMID 28877994]; DDX6 (IntAct) [PMID 28877994]; DENND1A (IntAct) [PMID 28877994]; DHCR7 (IntAct) [PMID 28877994]; DHPS (IntAct) [PMID 28877994]; DHX15 (IntAct) [PMID 28877994]; DICER1 (IntAct) [PMID 28877994]; DIRAS3 (BioGRID) [PMID 34079125]; DISC1 (IntAct/BioGRID) [PMID 17043677, 29961565, 31413325]; DLG1 (IntAct) [PMID 28877994]; DLST (IntAct) [PMID 28877994]; DNAJA1 (IntAct) [PMID 28877994]; DNAJA2 (IntAct) [PMID 28877994].
SPTBN1 interacts with DNAJA3 (IntAct) [PMID 28877994]; DNAJB1 (IntAct) [PMID 28877994]; DNAJB11 (IntAct) [PMID 28877994]; DNAJB12 (IntAct) [PMID 28877994]; DNAJB2 (IntAct) [PMID 28877994]; DNAJC5 (BioGRID) [PMID 33957083]; DNMBP (IntAct) [PMID 28877994]; DPP4 (IntAct/BioGRID) [PMID 28877994, 34709727]; DRG1 (IntAct) [PMID 28877994]; DSCAM (IntAct) [PMID 35914814]; DSCR9 (IntAct) [PMID 35914814]; DSG2 (IntAct) [PMID 28877994]; DSP (IntAct) [PMID 28877994]; DST (IntAct) [PMID 26496610]; DTX3 (BioGRID) [PMID 33403043]; DUX4 (BioGRID) [PMID 26816005]; DYRK1A (IntAct/BioGRID) [PMID 30979931, 35914814]; ECH1 (IntAct) [PMID 29426014]; ECT2 (BioGRID) [PMID 31586073]; EDC3 (IntAct) [PMID 28877994]; EDC4 (IntAct) [PMID 28877994]; EEF1A1 (IntAct) [PMID 28877994]; EEF1D (IntAct) [PMID 28877994]; EEF1G (IntAct) [PMID 28877994]; EEF2 (IntAct) [PMID 28877994].
SPTBN1 interacts with EFTUD2 (BioGRID) [PMID 28515276]; EHD1 (IntAct) [PMID 28877994]; EIF2B2 (BioGRID) [PMID 22863883]; EIF2S1 (IntAct) [PMID 28877994]; EIF3A (IntAct) [PMID 28877994]; EIF3B (IntAct) [PMID 28877994]; EIF3D (IntAct) [PMID 28877994]; EIF3G (IntAct) [PMID 28877994]; EIF3H (IntAct/BioGRID) [PMID 21866423, 28877994]; EIF3I (IntAct) [PMID 28877994]; EIF3J (IntAct) [PMID 28877994]; EIF3M (IntAct) [PMID 28877994]; EIF4A1 (IntAct) [PMID 28877994]; EIF4A3 (IntAct/BioGRID) [PMID 23084401, 28877994]; EIF4B (IntAct) [PMID 28877994]; EIF4ENIF1 (IntAct) [PMID 28877994]; EIF6 (BioGRID) [PMID 35831314]; ELAVL1 (IntAct) [PMID 28877994]; EMD (IntAct) [PMID 28877994]; EML4 (IntAct) [PMID 28877994]; EMP2 (IntAct) [PMID 28877994]; EPB41 (HPRD) [PMID 12901833]; EPB41L1 (IntAct) [PMID 28877994]; EPB41L2 (IntAct/HPRD) [PMID 11274145, 28877994]; EPB41L3 (BIND/BioGRID) [PMID 15116094, 15688033].
SPTBN1 interacts with EPB41L4A (BioGRID) [PMID 34079125]; EPB41L5 (IntAct) [PMID 28877994]; EPCAM (IntAct) [PMID 28877994]; EPN1 (IntAct) [PMID 28877994]; EPN3 (IntAct) [PMID 28877994]; EPRS1 (IntAct) [PMID 28877994]; EPS15 (IntAct) [PMID 28877994]; EPS15L1 (IntAct) [PMID 28877994]; EPS8L2 (IntAct) [PMID 28877994]; EPSTI1 (IntAct) [PMID 28877994]; ERAL1 (IntAct) [PMID 28877994]; ERLIN1 (IntAct) [PMID 28877994]; ERLIN2 (IntAct) [PMID 28877994]; ERP44 (IntAct) [PMID 28877994]; ESR1 (IntAct/BioGRID) [PMID 21182205, 33731348]; EWSR1 (BioGRID) [PMID 24999758]; EXOSC7 (IntAct) [PMID 28877994]; EXOSC8 (IntAct) [PMID 28877994]; EZH2 (BioGRID) [PMID 33849069]; EZR (IntAct) [PMID 28877994]; FAM120C (HPRD) [PMID 17000644]; FAM221A (IntAct) [PMID 28877994]; FANCD2 (BioGRID) [PMID 31180492]; FARP1 (IntAct) [PMID 28877994]; FASN (IntAct) [PMID 28877994].
SPTBN1 interacts with FBXO22 (IntAct) [PMID 28877994]; FBXO6 (BioGRID) [PMID 22268729, 32409323]; FCHO2 (IntAct) [PMID 28877994]; FDFT1 (IntAct) [PMID 28877994]; FH (IntAct) [PMID 28877994]; FLII (IntAct) [PMID 28877994]; FLNA (IntAct/BioGRID) [PMID 26496610, 28877994]; FLOT1 (IntAct/BioGRID) [PMID 28877994, 34079125]; FLOT2 (IntAct) [PMID 28877994]; FMNL2 (IntAct) [PMID 28877994]; FMR1 (IntAct) [PMID 28877994]; FN1 (IntAct/BioGRID) [PMID 19738201]; FN3K (IntAct) [PMID 28877994]; FOLR1 (IntAct) [PMID 28877994]; FOXO1 (BioGRID) [PMID 36964488]; FTCD (IntAct) [PMID 35914814]; FUS (IntAct) [PMID 28877994]; FXR1 (IntAct) [PMID 28877994]; G3BP1 (IntAct) [PMID 28877994]; G3BP2 (IntAct) [PMID 28877994]; GABARAPL1 (IntAct) [PMID 20562859]; GABARAPL2 (IntAct) [PMID 20562859]; GAK (IntAct) [PMID 28877994]; GANAB (IntAct) [PMID 28877994]; GAPDH (IntAct) [PMID 28877994].
SPTBN1 interacts with GDI2 (IntAct) [PMID 28877994]; GEMIN2 (IntAct) [PMID 28877994]; GEMIN4 (IntAct) [PMID 28877994]; GEMIN5 (IntAct) [PMID 28877994]; GEMIN8 (IntAct) [PMID 28877994]; GGH (IntAct) [PMID 28877994]; GIPC1 (IntAct) [PMID 28877994]; GJA1 (IntAct/BioGRID) [PMID 28877994, 34079125]; GJD3 (BioGRID) [PMID 34079125]; GLDC (IntAct/BioGRID) [PMID 28877994, 34244482]; GLG1 (IntAct) [PMID 28877994]; GLRX3 (IntAct) [PMID 28877994]; GNA11 (IntAct) [PMID 28877994]; GNA13 (IntAct) [PMID 28877994]; GNAI2 (IntAct) [PMID 28877994]; GNAI3 (IntAct) [PMID 28877994]; GNAQ (IntAct) [PMID 28877994]; GNAS (IntAct) [PMID 28877994]; GNB1 (IntAct) [PMID 28877994]; GNB2 (IntAct) [PMID 28877994]; GNPDA1 (IntAct) [PMID 28877994]; GOLGA6L10 (BioGRID) [PMID 21866423]; GPC1 (IntAct) [PMID 28877994]; GPC3 (IntAct) [PMID 28877994]; GPRC5A (IntAct) [PMID 28877994].
SPTBN1 interacts with GPRC5C (IntAct) [PMID 28877994]; GRB2 (IntAct/BioGRID) [PMID 12577067, 20936779]; GRIA2 (BioGRID) [PMID 10576550]; GRK5 (BioGRID) [PMID 22952844]; GSDME (BioGRID) [PMID 36411454]; GSN (IntAct) [PMID 28877994]; GTF2I (IntAct) [PMID 28877994]; GULP1 (IntAct) [PMID 28877994]; H1-2 (IntAct) [PMID 28877994]; H1-5 (IntAct) [PMID 28877994]; H2AC4 (BioGRID) [PMID 27248496]; H2AC8 (BioGRID) [PMID 27248496]; H2BC3 (BioGRID) [PMID 27248496]; H3C1 (BioGRID) [PMID 26527279]; H3C10 (BioGRID) [PMID 26527279]; H3C11 (BioGRID) [PMID 26527279]; H3C12 (BioGRID) [PMID 26527279]; H3C2 (BioGRID) [PMID 26527279]; H3C3 (BioGRID) [PMID 26527279]; H3C4 (BioGRID) [PMID 26527279]; H3C6 (BioGRID) [PMID 26527279]; H3C7 (BioGRID) [PMID 26527279]; H3C8 (BioGRID) [PMID 26527279]; H4C1 (BioGRID) [PMID 27248496]; H4C11 (BioGRID) [PMID 27248496].
SPTBN1 interacts with H4C12 (BioGRID) [PMID 27248496]; H4C13 (BioGRID) [PMID 27248496]; H4C14 (BioGRID) [PMID 27248496]; H4C15 (BioGRID) [PMID 27248496]; H4C16 (BioGRID) [PMID 27248496]; H4C2 (BioGRID) [PMID 27248496]; H4C3 (BioGRID) [PMID 27248496]; H4C4 (BioGRID) [PMID 27248496]; H4C5 (BioGRID) [PMID 27248496]; H4C6 (BioGRID) [PMID 27248496]; H4C8 (BioGRID) [PMID 27248496]; H4C9 (BioGRID) [PMID 27248496]; HADHA (IntAct) [PMID 28877994]; HADHB (IntAct) [PMID 28877994]; HASPIN (IntAct/BioGRID) [PMID 32707033]; HCFC1 (IntAct) [PMID 28877994]; HDAC6 (BioGRID) [PMID 35676659]; HDLBP (IntAct/BioGRID) [PMID 28877994, 36244648]; HELZ (IntAct) [PMID 28877994]; HIP1 (IntAct) [PMID 28877994]; HLA-A (IntAct) [PMID 28877994]; HNRNPA0 (IntAct) [PMID 28877994]; HNRNPA1 (IntAct) [PMID 28877994]; HNRNPA2B1 (IntAct) [PMID 28877994]; HNRNPA3 (IntAct) [PMID 28877994].
SPTBN1 interacts with HNRNPAB (IntAct) [PMID 28877994]; HNRNPC (IntAct) [PMID 28877994]; HNRNPD (IntAct) [PMID 28877994]; HNRNPDL (IntAct) [PMID 28877994]; HNRNPF (IntAct) [PMID 28877994]; HNRNPH3 (IntAct) [PMID 28877994]; HNRNPK (IntAct) [PMID 28877994]; HNRNPL (IntAct) [PMID 28877994]; HNRNPM (IntAct) [PMID 28877994]; HRAS (BioGRID) [PMID 30442766]; HSD17B4 (IntAct) [PMID 28877994]; HSDL2 (IntAct) [PMID 28877994]; HSP90AA1 (IntAct/BioGRID) [PMID 28877994, 35831314]; HSP90AB1 (IntAct) [PMID 28877994]; HSP90B1 (IntAct/BioGRID) [PMID 28877994, 35831314]; HSPA12A (BioGRID) [PMID 33957083]; HSPA12B (BioGRID) [PMID 33957083]; HSPA1A (IntAct) [PMID 28877994]; HSPA1B (IntAct) [PMID 28877994]; HSPA5 (IntAct/BioGRID) [PMID 22939629, 28877994, 36042349]; HSPA8 (IntAct/BioGRID) [PMID 28877994, 32687490]; HSPA9 (IntAct) [PMID 28877994]; HSPB1 (IntAct/BioGRID) [PMID 25277244]; HSPBP1 (IntAct) [PMID 28877994]; HSPD1 (IntAct) [PMID 28877994].
SPTBN1 interacts with HSPH1 (IntAct) [PMID 28877994]; HYCC1 (IntAct) [PMID 28877994]; IARS1 (IntAct) [PMID 28877994]; IDH1 (IntAct) [PMID 28877994]; IGF2BP1 (IntAct) [PMID 28877994]; IGF2BP2 (IntAct) [PMID 28877994]; IGF2BP3 (IntAct) [PMID 28877994]; IKBKE (IntAct) [PMID 14743216]; IL18R1 (IntAct/BioGRID) [PMID 30021884]; ILF2 (IntAct) [PMID 28877994]; INO80B (HPRD) [PMID 17000644]; INPP5A (IntAct) [PMID 28877994]; IQGAP1 (IntAct/BioGRID) [PMID 26496610, 28877994]; ITM2B (IntAct) [PMID 28877994]; ITSN1 (IntAct) [PMID 35914814]; JUP (IntAct) [PMID 28877994]; KATNA1 (IntAct/BioGRID) [PMID 26496610]; KCNK3 (IntAct) [PMID 36012204]; KCTD3 (IntAct) [PMID 28877994]; KCTD9 (BioGRID) [PMID 36055981]; KHDRBS1 (IntAct) [PMID 28877994]; KHSRP (IntAct) [PMID 28877994]; KIF14 (BioGRID) [PMID 31586073]; KIF1B (BioGRID) [PMID 35831314]; KIF20A (BioGRID) [PMID 31586073].
SPTBN1 interacts with KIF23 (BioGRID) [PMID 31586073]; KIF2A (BioGRID) [PMID 35831314]; KIF5B (IntAct) [PMID 28877994]; KIN (IntAct) [PMID 28877994]; KPNA1 (IntAct) [PMID 28877994]; KPNA3 (IntAct) [PMID 28877994]; KPNB1 (IntAct) [PMID 28877994]; KRAS (BioGRID) [PMID 27684187, 30442766, 34079125]; LACTB (IntAct) [PMID 28877994]; LAD1 (IntAct) [PMID 28877994]; LAMP1 (BioGRID) [PMID 34079125]; LAMP2 (BioGRID) [PMID 34079125]; LAMP3 (BioGRID) [PMID 34079125]; LAMTOR1 (BioGRID) [PMID 34079125]; LARP1 (IntAct/BioGRID) [PMID 28877994, 35831314]; LARS1 (BioGRID) [PMID 27684187]; LASP1 (IntAct) [PMID 28877994]; LATS1 (BioGRID) [PMID 35941108]; LCK (BioGRID) [PMID 34079125]; LDHA (IntAct) [PMID 28877994]; LDHB (IntAct) [PMID 28877994]; LGALS8 (IntAct) [PMID 28877994]; LGALS9 (BioGRID) [PMID 31995728]; LIMA1 (IntAct/BioGRID) [PMID 26496610, 28877994]; LIMCH1 (IntAct) [PMID 28877994].
SPTBN1 interacts with LIN28A (IntAct) [PMID 34816099]; LMNA (IntAct) [PMID 28877994]; LMNB1 (IntAct) [PMID 28877994]; LMNB2 (BioGRID) [PMID 35831314]; LMO7 (IntAct) [PMID 28877994]; LOXL2 (BioGRID) [PMID 31409639]; LRPAP1 (IntAct) [PMID 28877994]; LRPPRC (IntAct/BioGRID) [PMID 28877994, 35831314]; LRRC59 (IntAct) [PMID 28877994]; LRRK1 (IntAct) [PMID 24947832]; LRRK2 (IntAct) [PMID 31046837]; LSM11 (IntAct) [PMID 28877994]; LSM14A (IntAct) [PMID 28877994]; LUZP1 (IntAct) [PMID 28877994]; LYN (BioGRID) [PMID 34079125]; MAB21L2 (IntAct/BioGRID) [PMID 30833792]; MAGOH (BioGRID) [PMID 23084401]; MALSU1 (IntAct) [PMID 28877994]; MAP1LC3A (IntAct) [PMID 20562859]; MAP1LC3B (IntAct) [PMID 20562859]; MAP3K3 (IntAct) [PMID 14743216]; MAP3K8 (IntAct) [PMID 14743216]; MAP4 (IntAct) [PMID 28877994]; MAP7D2 (IntAct) [PMID 28877994]; MAPK1 (IntAct) [PMID 28877994].